Organism: Caenorhabditis elegans
Source: WormEnrichr library GO Biological Process 2018
Set type: genes annotated to a Gene Ontology biological process

Genes (31):
- ins-6 (putative insulin-like peptide beta-type 5)
- tax-6 (Serine/threonine-protein phosphatase 2B catalytic subunit)
- ttx-3 (LIM/homeobox protein ttx-3)
- olrn-1 (G_PROTEIN_RECEP_F1_2 domain-containing protein)
- pkc-1 (Protein kinase C;Protein kinase C-like 1B)
- mut-7 (Exonuclease mut-7)
- gap-3 (Ras-GAP domain-containing protein;SH2 domain-containing protein)
- gcy-22 (Receptor-type guanylate cyclase gcy-22)
- daf-22 (Non-specific lipid-transfer protein-like 2)
- dyf-11 (TRAF3-interacting protein 1)
- daf-11 (Receptor-type guanylate cyclase daf-11;guanylate cyclase)
- nep-2 (Neprilysin-2)
- osm-9 (Ion transport domain-containing protein)
- egl-4 (cGMP-dependent protein kinase;cGMP-dependent protein kinase egl-4)
- hen-1 (HEsitatioN behavior)
- glr-1 (Glutamate receptor 1)
- gpa-2 (Guanine nucleotide-binding protein alpha-2 subunit)
- fbf-1 (Fem-3 mRNA-binding factor 1)
- let-60 (Ras protein let-60)
- elpc-1 (Elongator complex protein 1)
- hpl-2 (Chromobox protein homolog hpl-2)
- ins-7 (Insulin-like peptide 7;putative insulin-like peptide beta-type 4)
- nrde-3 (Nuclear RNAi defective-3 protein)
- dcr-1 (Death-promoting deoxyribonuclease)
- odr-1 (guanylate cyclase)
- casy-1 (Calsyntenin C-terminal domain-containing protein;Secreted calsyntenin-1)
- gap-2 (Ras GTPase-activating protein gap-2)
- sra-11 (Serpentine receptor class alpha-11)
- elpc-3 (Elongator complex protein 3)
- gap-1 (C2 domain-containing protein;GTPase Activating Protein family;Ras GTPase-activating protein gap-1)
- bbs-8 (Tetratricopeptide repeat protein 8)

Set: associative learning (GO:0008306)
